Curated Gene Ontology annotations of one organism
Evidence codes: ISS sequence or structural similarity

host cell cytoplasm (cellular component, GO:0030430)
- gag (Gag polyprotein): located in, ISS
- pro-pol (Gag-Pol polyprotein): located in, ISS

host cell late endosome membrane (cellular component, GO:0044185)
- gag: located in, ISS
- pro-pol: located in, ISS

host cell plasma membrane (cellular component, GO:0020002)
- gag: located in, ISS
- pro-pol: located in, ISS

Organism: Koala retrovirus
